OLIG2 (oligodendrocyte transcription factor 2)
Homo sapiens, ChEA3 tissue library, retina

Content: genes co-expressed with the factor in samples of this tissue

Co-expressed genes (300):
INSM1, YPEL1, ARK2C, PLP1, SHD, PCDH19, DNMT3B, CDH20, ZIC3, TMEM121B, SMARCE1, MEX3A, RND2, NUDT11, CDK5R1, MSL1, NCAN, USP43, VANGL2, NOVA2, GPR173, ZNF711, PBX2, ZCCHC18, TMSB15A,
CIB4, RBMX, TEX14BP, MBTD1, NES, SLC7A3, ADAMTS18, SRSF5, STMN1, DLG3, SEPTIN3, PHC1, HNRNPA1, ZNF532, DCX, GTF2IP1, H1-0, LUC7L, LUC7L3, STX16-NPEPL1, WSB1, SEZ6L, KIAA0408, MTMR4, NREP,
PAXBP1, CD24, DPY19L3, MUM1, ARGLU1, HMGN2P15, KLF13, LGI4, PREX1, ZCCHC12, PKIA, CHRNB4, ZNF627, ZNF776, CLK1, HNRNPDL, CPXM1, GDPD2, TMEM35A, SOX2, WASF1, LRRN3, WDR48, DDX17, DCAF7,
NPR2, FNBP1L, NINL, RHBDL3, DACH1, RBM4B, SRSF6, DYNC1I2, ZKSCAN2, PARP6, RIMS3, TRO, VSTM2B, ATAT1, CPNE4, POGZ, VASH2, CADM3, ASXL3, GTF2IP4, GNG2, TMTC2, ZNF300, RBM8A, BNIP3P9,
KIF5C, RPAIN, SBK1, CD200, ZNF521, RBM5, ZSWIM5, SYT4, DNAAF9, ZIK1, HNRNPK, HRC, ZIC2, NXF4, NSG2, TMSB15B, RCOR2, DACH2, EIF4G2, CTPS2, H3-3A, RTL5, TMTC4, SHISA7, PTPRO,
TRIM67, HMGB3, WDR19, GABBR2, KDM3A, NXF2B, PRRT2, VXN, CUX2, FYN, CACNG4, ZNF738, DCTN4, RBFOX2, ZNF22, NCAM1, SYNGAP1, TCEAL7, TSTD2, PJA1, PAFAH1B1, SPIN3, MARCKSL1, PABPN1, LRRTM2,
MLLT11, CELF5, GABPB1, MSANTD3-TMEFF1, PLCG1, SVBP, DRP2, RP5-981L23.2, TRA2A, CPSF7, CSRNP2, ZNF528, MTERF2, TTC14, NNAT, PAK5, DMTF1, PNN, ROBO2, HNRNPA2B1, NALF2, GOLGA6L9, ZMAT1, PAK3, H2BW2,
ZNF266, CBX1, ZNF558, CBLN2, ELAVL3, RNF38, AIF1L, RPS3A, PRDM1, RBPJ, ST8SIA2, ARHGEF7, RBM17, HNRNPA3, ZNF397, PCGF3, TCAF1, TARDBP, HIC2, DTX4, MAGEA8, GSTA4, DNALI1, MEAF6, TUBA1A,
LYSMD4, TFDP2, MAGEE2, ZNF559, PSD2, ZNF154, HNRNPA0, MTCL2, FGFBP3, EPC1, STMN4, SEMA6A, SESTD1, TCF12, CXCR4, MKS1, RSRC2, SUPT20H, ARMCX4, TMEM169, FXYD6, PIP4K2B, DDX39B, BCL7A, ZSCAN9,
THOC1, KLHL14, PTMA, KIAA0753, ZNF550, NYNRIN, ZFTA, TRIM24, PAX6, LMBR1L, RAB2B, NEXMIF, SLC4A8, ZNF117, ZNF211, RIBC2, CENPVL1, RP11-141O19.1, SMIM17, C2CD5, SH2D7, SMARCD1, AC108448.2, RPL22, MACROH2A2,
CASC3, KLHL7, ZNF251, MAB21L1, METTL3, ATL1, RNF112, XPR1, ZNF134, CELF2, PLPPR1, TP53BP1, PCDHB15, CARD8, RIMKLB, PNISR, KIZ, CBFA2T3, CTD-3018O17.5, TIA1, ZNF781, CXXC4, PTPRD, MYEF2, ZC4H2,
TOX3, KMT5B, KIDINS220, CTNND2, CDK5RAP3, SRSF3, SOX4, ZNF606, ZNF512, DNAJB5, ANP32A, GPM6A, ZNF84, REEP1, RBM6, CNTNAP4, SETD5, FOXN4, CTD-2224J9.8, RBM39, CRACD, ZNF551, CBFA2T2, TEKT1, SS18L1
